# proton-transporting V-type ATPase, V0 domain

Organism: Caenorhabditis elegans
Source: Gene Ontology annotations
Aspect: cellular component
Evidence codes: IEA electronic annotation

A protein complex that forms part of a proton-transporting V-type ATPase and mediates proton transport across a membrane. The V0 complex consists of at least four different subunits (a,c,d and e); six or more c subunits form a proton-binding rotor ring.

Genes annotated directly: part of, IEA (8):
unc-32, vha-1, vha-16, vha-17, vha-2, vha-5, vha-6, vha-7

Further genes annotated to more specific terms (2):
- F49C12.12 (DUF1648 domain-containing protein;Ribonuclease kappa)
- C46G7.1 (Ribonuclease kappa)

Identifier: GO:0033179
Parent terms: is a proton-transporting two-sector ATPase complex, proton-transporting domain; part of proton-transporting V-type ATPase complex
Child terms with annotated genes: vacuolar proton-transporting V-type ATPase, V0 domain (6)
